Organism: Mus musculus
Source: Rat Genome Database disease ontology annotations
Evidence codes: IDA direct assay; IEP expression pattern; IGI genetic interaction; IMP mutant phenotype; ISO sequence orthology

Genes annotated directly (24):
- A2m (alpha-2-macroglobulin): ISO PMID:2454602
- Ankrd11 (ankyrin repeat domain 11): ISO from ClinVar PMID:25413698
- C3 (complement component 3): disease progression, ISO PMID:11037838
- Chd7 (chromodomain helicase DNA binding protein 7): ISO from ClinVar
- Flt1 (FMS-like tyrosine kinase 1): ISO PMID:12875575
- Glb1 (galactosidase, beta 1): ISO PMID:2837976
- Gusb (glucuronidase, beta): ISO PMID:2837976
- Ifng (interferon gamma): IEP PMID:15938212; ISO PMID:16055981
- Il1b (interleukin 1 beta): IEP PMID:18568516
- Il4 (interleukin 4): ISO PMID:18975780
- Il4ra (interleukin 4 receptor, alpha): treatment, IDA PMID:12297806; ISO PMID:12297806
- Kdr (kinase insert domain protein receptor): ISO PMID:12875575
- Ltf (lactotransferrin): treatment, ISO PMID:21079169
- Muc5ac (mucin 5, subtypes A and C, tracheobronchial/gastric): IGI PMID:22336013; ISO PMID:20713760
- Muc5b (mucin 5, subtype B, tracheobronchial): IGI PMID:22336013; ISO PMID:16540890
- Oxgr1 (oxoglutarate (alpha-ketoglutarate) receptor 1): IMP PMID:23200873
- Ptafr (platelet-activating factor receptor): treatment, ISO PMID:14759570
- Scnn1a (sodium channel, nonvoltage-gated 1 alpha): ISO PMID:19732969
- Scnn1b (sodium channel, nonvoltage-gated 1 beta): ISO PMID:19732969
- Scnn1g (sodium channel, nonvoltage-gated 1 gamma): ISO PMID:19732969
- Tlr2 (toll-like receptor 2): IMP PMID:22336013
- Tlr4 (toll-like receptor 4): IMP PMID:22336013
- Tnf (tumor necrosis factor): IEP PMID:18568516
- Vegfa (vascular endothelial growth factor A): ISO PMID:22907120

Disease: Otitis Media with Effusion
Inflammation of the middle ear with a clear pale yellow-colored transudate.
Identifier: DOID:9008821
Synonyms: Middle Ear Effusion; Secretory Otitis Media; Serous Otitis Media
Parent terms: is a otitis media
